WYE-125132
Homo sapiens, KEA3, KinomeScan library

Content: kinases bound by a drug in KINOMEscan assays

Kinases bound (18):
EGFR, PIK3CB, PIK3CD, MAPK15, CLK1, DAPK1, SIK3, MET, CLK3, PIK3C2G, CSNK1E, MTOR, ALK, HIPK3, CSNK1G3, PIK3CA, PIK3C2B, MK13
